# negative regulation of macromolecule biosynthetic process

Organism: Homo sapiens
Source: Harmonizome dataset GO Biological Process Annotations 2023
Set type: biological process
Association: gene-biological process associations from curated gene annotations
Measurement: association by literature curation

Any process that decreases the rate, frequency or extent of the chemical reactions and pathways resulting in the formation of a macromolecule, any molecule of high relative molecular mass, the structure of which essentially comprises the multiple repetition of units derived, actually or conceptually, from molecules of low relative molecular mass. (Gene Ontology, GO_0010558)

Genes (99):
ACVRL1, ADIPOQ, AKR1B1, ANKRD1, AP2A1, BMPR2, BTG2, CALR, CAPRIN1, CDKN1A, CLTC, CNOT1, CNOT10, CNOT9, CPEB3, CSNK2A1, DACH1, DAPK1, DAPK3, DDX3X, DDX6, DHFR, DHX36, EDN1, EIF2AK2,
EIF2AK3, EIF4A3, EIF4E2, EIF4ENIF1, ENC1, ENPP1, EPHA4, EPRS1, FCN3, FMR1, FXR1, FXR2, GAPDH, GDF2, GIGYF2, GRB7, GSK3A, GSK3B, GSTP1, GZMB, HDAC2, IFRD2, IGF2BP1, IGF2BP2, IGF2BP3,
IGFBP5, IL10, ILF3, INPP5K, LARP1, LIN28A, LSM14A, MALSU1, MRPL13, NANOS1, NANOS2, NANOS3, NHLRC1, NHLRC3, NIBAN2, NUCLEOLIN, PAIP2, PAIP2B, PASK, PATL2, PCIF1, PF4, PRG3, PUS7, RACK1,
RBM4, RIDA, RNF139, RPL13A, RPS3, SELENOS, SERBP1, SHMT1, SYNCRIP, TAF7, TGFB1, TIA1, TMEFF2, TOB1, TRIM2, TRIM3, TRIM71, TSC1, TSPO, TYMS, YBX1, ZAR1, ZAR1L, ZNF540

Link: http://amigo.geneontology.org/amigo/term/GO_0010558
